Gene set: BEN
Species: Homo sapiens
Database: Harmonizome dataset GDSC Cell Line Gene Expression Profiles
Description: Human lung carcinoma; established from the supraclavicular tumor cells-containing lymph node of a 71-year-old man with poorly differentiated carcinoma of the lung. (BRENDA Tissue and Enzyme Source Ontology, BTO_0000253)
Set type: cell line
Association: gene-cell line associations by differential expression of gene across cell lines
Measurement: gene expression by microarray

High expression (310):
MRPS35, TM7SF3, NTHL1, IFT140, ITPR2, NSF, MED21, MADD, RHBDL1, ADRM1, TRIM68, LZTS3, TM4SF5, SLC38A3, GGCX, CANT1, KIF3B, ABCB6, CDK5RAP1, LAMC3, COPB2, F5, HIP1R, DMPK, PROC,
PLS1, RPH3AL, CIB2, OSGIN1, MRTFB, CYP4F3, ETNK1, SLC67A1, KCNF1, FOXA2, PLSCR2, CDC34, ALDH9A1, LFNG, ANAPC13, RAP1GAP, CELF3, G6PD, UGDH, CCDC91, DOCK6, PYCR1, VWA1, MTX1, KLK1,
BCAT1, VIL1, KHK, TATDN2, APOBEC1, COX5B, ZBED1, CIDEC, CPLX2, PIK3CB, STK38L, GSTA1, CABYR, KRAS, PREB, KLK11, CDK5RAP2, PMM2, CLSTN3, HMBS, AMBP, RAB3GAP1, ESPL1, RUNDC3A, VPS37C,
AACS, SCNN1B, SACK1E, GSR, DNASE1, DGUOK, ETFB, TRAPPC9, FKBP9, CALCA, GAS2, SNRPA1, MSRB1, KCNK3, SPR, PRSS3P2, DKFZP564C152, TUBA4A, KLK12, HMGB3, LSP1, ARHGAP1, PRSS2, SYT13, CDK5R2,
SERPINA10, SIX2, TALDO1, ADI1, THPO, ABHD2, SLCO1A2, BAZ2B, KLK14, FANCF, SEC23B, TBX10, TPTE, OR51E2, ATG4A, TM2D3, PRSS1, HSD17B7, ZSCAN2, SIRT2, HAGH, PPP6R1, EPS15L1, NARF, SPPL2B,
TMEM9B, DCTN5, P2RY6, CACNG3, CACNA1H, AKR1B10, SLCO3A1, GPT, SCAMP5, KCNH6, NLRX1, BAIAP3, COG7, NDUFAB1, PRPS1, CDH7, PXMP4, MPZ, FASTKD4, CAPN9, CHRD, BTBD3, TDG, MRPS34, VGF,
STX1A, RABEP2, FOXB1, PLA2G10, PIAS4, PPFIBP1, FMO5, HBQ1, GP2, ACTR1B, ITPA, DPM3, FAAH, MRPS14, POLD2, PLA2G4C, RAB3B, TEC, KCNJ3, FZD5, HNF1A, SEC13, FECH, MED25, CYP4F2,
ATP5MC1, PANK4, ABCB8, APRT, SCN3A, ASIC2, PSMB6, GMDS, PTPRN, ARPC4, ACOT8, ELF4, MEN1, NR0B1, ROM1, APOH, PEX16, CES1, VPS35, ASCL1, SLC37A4, BPHL, SI, SIRT6, VWA5A,
TNFRSF25, KCNH7, CALCB, GTF3C1, GOT2, MAFG, MAPRE3, CRYBA2, GMPPA, ATP2A3, RAB11A, KCNH2, LRP5, CNNM3, CRYM, COBL, DNAJC12, PGD, GTPBP6, B3GALT2, MINDY1, KATNIP, STARD7, KEAP1, TUFM,
EIPR1, HILPDA, AKR7A3, CYBA, GPX2, CHGA, IGLC1, NRF1, NRBP1, PALLD, NAAA, CERS6, SCLY, MCF2L, HPD, MGST2, BOLA1, SIDT2, TICAM1, NR0B2, CHCHD2, TFCP2L1, PEX14, REPIN1, SLCO2B1,
NSG2, C5, SMG7, CSNK1D, DPAGT1, PTPRN2, NPLOC4, ELMO3, DBNDD1, IHH, ADRA2B, KIF13B, DCTPP1, BPIFA1, SIRT3, MPG, HS3ST2, OGDH, GAK, SLC67A1-AS, ARHGEF10L, RBFOX1, PRDM5, IGFBP5, HSD17B8,
SOX13, SERPINA1, FAM3A, SCGN, GDI1, SHTN1, PCBP3, GABRA2, RGS7, SLC12A7, GORASP2, RNF186, MMP26, RBPJL, FGA, TLE5, ABCA3, HBA2, QTRT1, PSPH, MUC13, ZNF768, ADGRG1, ISOC2, ROGDI,
MON1B, MSMO1, ASXL2, ATP5MC3, NALF2, HBA1, RNF121, BHMT2, LGALS3BP, TTLL5

Low expression (200):
NPM1, RHOA, BCAS2, CEP192, PIAS2, RBMS2, SHMT1, ATXN7, AHCTF1, GLUD1, ARMC1, ZFYVE16, WARS2, REST, TMSB10, NACA, ZC3H14, RASA2, RBM25, YTHDC2, RRS1, RPL7, RAB9A, CLK4, RPL11,
CHSY1, QKI, CENPQ, NUP54, RAP1A, GTF2I, XPNPEP1, RPP14, UBE2V2, ZNF33B, CASP3, MSL3, FBXW11, ATG14, GNL2, RPL10A, MAT2B, NOC3L, CNOT6, RPL19, TTC19, THOC1, PTPN2, ZNF197, COL4A6,
USP4, COPS5, IK, ZMYM6, HDAC9, SMYD2, RAB33B, MSL2, KIAA0753, FER, TMEM87A, PSMG2, NGLY1, HOXC8, MTCL1, SHLD2, RLF, BTF3, PABPC4, RPL35A, ARMC8, RBM48, BRD7, ZNHIT3, RPL26L1,
ORC3, CDV3, PPT1, TRIM13, SMNDC1, UTP6, RTF1, CRBN, LNPEP, RABGEF1, MGC12488, STS, CSF1, QARS, KIF1C, OGA, PIK3CA, RPS6, CCDC33, PRPF18, MTERF3, OXCT1, RNF170, NAA30, GABBR2,
PRKDC, ZNF211, SNRNP40, CLTA, DNAJC2, CDKL3, NPFFR1, STXBP3, USP46, MBTPS1, EIF2S3, NECAP2, POLR3C, CAPRIN1, PAPPA, YTHDF3, SLC25A37, EN1, DNAJC7, DMTF1, PHF3, SYNCRIP, TADA2A, DNAJC9, OSBPL11,
CHCHD3, APOBEC3C, PPP1R8, MED17, WAPL, AGGF1, QRICH1, ALG13, PABPC3, KPNA3, DNAJC16, CCND2, YIPF5, SACM1L, NVL, NSA2, FMR1, NEU3, ZNF195, MAPK8, VTI1B, KCNJ14, MYOZ3, EWSR1, NAPG,
STAG1, COL13A1, SLC25A32, TRIM45, TRIM33, APPL1, ZNF93, UCN, PPP1R2, SLC6A2, PTPN4, MRPL3, IPO5, SMARCE1, KLHL12, AGMAT, METAP2, CKAP2, RBM34, HOMER3, CCNK, BCAP29, USP1, SMC5, N4BP2L2-IT2,
SYDE1, SRSF7, DDI2, CDK7, BRWD1, AZI2, SLC25A36, CCDC6, ITCH, RAPGEFL1, DNAAF1, AQR, PNN, TOPORS, USP16, ZNF84, BAP1, KLHL18, SMCHD1, RPP30, H2AC17, TRAM1, SLC41A3, IFT52, ARIH2
